# MP:0012082 delayed heart development

Organism: Mus musculus
Source: Enrichr library MGI Mammalian Phenotype 2017
Set type: genes associated with a phenotype

Genes (15):
- Vegfa (vascular endothelial growth factor A)
- Actc1 (actin, alpha, cardiac muscle 1)
- Ryr1 (ryanodine receptor 1, skeletal muscle)
- Foxa2 (forkhead box A2)
- Bmp2 (bone morphogenetic protein 2)
- Nodal (nodal growth differentiation factor)
- Vcl (vinculin)
- Cdh5 (cadherin 5)
- Sumo2 (small ubiquitin-like modifier 2)
- Cflar (CASP8 and FADD-like apoptosis regulator)
- Adam10 (a disintegrin and metallopeptidase domain 10)
- Smad5 (SMAD family member 5)
- Angpt1 (angiopoietin 1)
- Ptk2 (PTK2 protein tyrosine kinase 2)
- Ep300 (E1A binding protein p300)
